Organism: Mus musculus
Source: miEAA, miRPathDB GO Cellular component mature

microRNAs (2):
mmu-miR-686 mmu-miR-3572-3p

microRNA set: precatalytic spliceosome
